# UGAGGAC

Organism: Rattus norvegicus
Source: miEAA, miRBase Seed family mature

microRNAs (1):
rno-miR-1224
